cold-induced sweating syndrome 3
Homo sapiens, Alliance of Genome Resources disease annotations

A cold-induced sweating syndrome that has material basis in homozygous mutation in the KLHL7 gene on chromosome 7p15.

Identifier: DOID:0080331
Synonyms: CISS3; Crisponi/cold-induced sweating syndrome 3; PERCHING; PERCHING syndrome
Parent terms: is a cold-induced sweating syndrome
Evidence codes: IAGP association of genotype and phenotype

Associated genes (1):
- KLHL7 (kelch like family member 7): implicated, IAGP
